Organism: Homo sapiens
Source: Harmonizome dataset DepMap CRISPR Gene Dependency
Set type: cell line
Association: gene-cell line associations by sensitivity of cell line to gene knockdown
Measurement: relative cell proliferation

Genes (1165):
C12orf42, EFHB, RBM11, FAM47B, CT83, BBOX1, GKAP1, CACNG3, IFNA10, CLEC7A, CAMK4, ZNF32, ZNF502, OLFML1, ZNF484, TMEM156, TFPI, MANEA, ENTHD1, MGAT4D, ENPP4, TAS2R42, EFCAB13, OLR1, ZPBP,
ALDH1A1, LMX1A, FSHR, MAP2K4, RASA1, ZNF347, ZNF182, SPTLC3, CCDC122, MOB3B, NPY1R, ZNF585A, PTER, ARHGAP24, SPATA9, CTSA, PNP, RCBTB2, STARD6, SNTN, HEMGN, EFNB2, RNF180, KRTAP27-1, PIK3R3,
SLC25A21, KATNBL1, RIC3, PLEK, GLYATL1, IFTAP, TMEM68, TEP1, SYCP1, PAAF1, TMPRSS11D, SPEF2, CALCOCO2, ZNF239, NUCB2, CAAP1, IFNA5, ZNF426, ERP44, CCDC68, MCOLN3, KIF24, SNTG1, DCPH1, LPCAT2,
HGF, TYK2, AKNAD1, PACRGL, CAPZA3, CHI3L2, LRRC31, CFAP47, ATP5MJ, AIDA, PPP3CB, KLRC1, NCEH1, TXNDC16, TRIM59, CIBAR1, CD180, CMYA5, TEK, ACOT9, TSSK1B, C10orf71, DLG3, NAP1L4, OPRPN,
ZNF844, KRTAP19-2, SPINT4, TRIM36, DBX2, GLRX, LIPA, EPPIN, DNASE2B, PYGO1, VAX1, TMEM17, SLC16A4, NOSTRIN, ANKS4B, MAP2K5, ZNF564, UBE2B, KLB, KATNAL2, AGL, RNASE2, RFESD, DIAPH2, VANGL1,
PON2, ICAM2, KLRD1, IL13RA1, SLC35B3, VCF1, BLTP3B, AP4S1, UTP14C, ULK2, NIT2, TPH1, PPARGC1A, SPEM2, GALK2, ABCA5, MYPN, ZNF215, BSPH1, ZNF518B, DDAH1, BTBD8, CNBD1, RNASE13, COL9A1,
RHEBL1, YIPF6, CNN3, XKR3, CEP15, STAT4, RNF148, ZNF57, SLC22A10, PRR27, MCMDC2, GLUD2, POLK, POC5, SKAP2, BTBD3, TAAR2, RUNDC3B, CHD9, LIPJ, TINAG, NCAM2, RPRD1A, SALL2, PPID,
RBPMS, CALCR, POC1B, ZFHX2, KDM4D, CYSLTR1, SLC39A12, ARL14EPL, ZNF736, LEKR1, ARMC2, NANP, THNSL1, NLK, SLC25A40, MOCS2, HOXB2, AGR3, COL19A1, BBS4, PMP2, PADI2, FNDC7, OOSP2, SEC22A,
ADAM17, ANKIB1, PGK2, PON1, PPP3CC, ZNF836, MTMR8, HENMT1, ELMOD1, PHTF2, NPFFR2, SLFN12L, CD101, FKBP7, RNF34, ZNF283, EDDM3A, NEMP2, TRIM14, TAS2R13, SPANXN2, GJA10, NEK5, PUS10, SLC71A1,
NWD2, ARFGAP1, PRR11, SMIM21, STAM2, NPAS3, VNN2, RNASE8, KIF4B, DEFB123, PRRG1, ZNF614, FPGT, CDKL5, C4BPA, PRR14L, ABITRAM, PARP11, ADAMTS3, ART4, RTCA, ZNF99, ERAP2, GADL1, PGAP1,
USP33, PDGFC, ZNF570, CSNK1G3, RAB27A, TRIM5, FAM220A, RALGAPA2, VCAN, ABCB5, A4GNT, ELN, SSTR1, C1orf54, VGLL3, MEDAG, TBC1D8B, ABHD17B, C9orf85, MTERF2, GDAP2, ADAM9, HMGB4, PPP2R1B, DYNC2LI1,
ZNF441, IQCB1, PDZD9, CCDC172, GDNF, RAD9B, RUBCNL, LRRC28, C5orf22, MS4A14, PLPPR1, PCK2, GRAMD2B, SNX1, STX3, CD244, UGT1A5, GRIK1, NCOR1, MGAT4A, ZNF561, LRRC4, INSYN2A, HINT1, SPRED1,
USP16, XYLT1, MAGEB1, ZNF708, ZNF709, DDX50, RTKN2, ZNF624, DPY19L1, FAM227B, CMTM1, CYP3A43, PLS1, SMCO3, JAG1, FCRL3, PDK4, WDR76, PTBP2, EVI2B, CCDC148, SCNN1G, LRRC8C, HAPLN1, SLC44A3,
GLT1D1, INHBB, CLEC9A, PIGK, TMEM267, GSTM2, CNGA1, C1S, CPNE8, TOM1L2, SETDB2, KCNQ3, DZANK1, DPPA4, ATP4A, CCDC89, ZFP30, MSH6, WFDC11, PLSCR1, CPA6, ZNF28, LYAR, RNF212B, TMEM232,
RALGPS1, PIGW, NPHS2, MMP8, CFHR5, RXYLT1, RPS27L, PAQR8, CEP290, ACADM, ZFYVE16, TMEM237, FAM177A1, FGGY, MAJIN, NRG1, LGALS2, CLEC4E, LNPK, LRRC19, DIPK1A, PHOSPHO2, FAM228A, NETO2, ADAM23,
GIPC2, PCBD2, RRAS2, ZPLD1, UBXN6, SNRK, AZGP1, CCDC88A, NME9, MTMR10, CCNY, NXPH1, EVI5, CAB39L, DMD, ADAMDEC1, G6PC3, PLCL2, MSMB, PTAFR, TMEM154, COCH, CCR1, MPPE1, IFT57,
RGS13, HOMER1, STAP1, LYST, SEC14L2, ZNF711, FXYD4, PLPP4, ZNF675, PLA2G7, ITGAX, PDE1C, SLC35A3, ABCA10, ITGB8, EVI2A, ISM1, IL2, FNBP1, KRCC1, NECAB3, MAGEB3, ANKRD28, TBC1D26, TBATA,
SCN3A, NNAT, CYP2B6, PDE9A, HACE1, TBX15, GOLGA7B, MTNAP1, GMFB, CNOT4, SCG3, CDKL3, YIPF1, CSTA, VAV3, RWDD3, SGCD, DRGX, RORC, KIF2A, LRFN1, SNX30, TLCD4, SLCO1C1, TGFBR3,
SMCO1, RBM12B, TTC5, ABCA8, RIMOC1, CEP126, EPG5, SARAF, METTL21C, CXCL9, GLRA2, PRKAA2, PARP2, TDRD10, USP30, ADGRL4, EPHA6, WDR5B, HMMR, MAGEB5, BEND6, EYS, DIRAS3, ZNF280D, NAP1L3,
PCDHGC5, TMBIM4, NEXN, PIK3CB, FBXL4, SLC39A8, ZNF415, SCN7A, UEVLD, FRMD3, PLCH1, MINDY3, LRTM1, HNRNPH3, BPIFC, OXNAD1, NLRP7, PFKFB2, RBM7, GPBP1L1, LRRC39, SNX7, FSD1L, DDX60L, ZNF195,
LUM, CAPNS2, TASL, SULT1E1, GRIA2, ZNF19, PANK1, CFAP36, KCNA4, CAVIN4, SLC35G2, TBC1D9, MTX3, PNPLA8, CTXN3, GFY, TXNDC8, EPB41L4B, SH2D1B, RALB, NCKAP5L, CCDC169, FNBP1L, TRA2A, EMB,
GK2, ZNF189, BBS10, MAGEC1, TOB1, LCE3C, TLR6, SHISAL1, ALPP, MTF2, IL7, C1orf87, DEFB129, CRX, SPRYD7, FRMD4B, ABCC12, FBXW10, MMD, DEFB121, ZFP2, TRPM3, SCEL, EPHX4, CEP70,
RAB2A, CNN1, ENPP5, ADGRE1, BAG5, ZNF771, CCDC150, ZNF177, SMIM8, AMPD1, PAGE1, MEP1B, KCNJ15, NREP, SNX6, TMEM182, FAM169A, VN1R2, ST7L, CLEC1A, EQTN, ADAMTS10, TRIP10, MORC1, ANKMY2,
AKR1B15, THSD4, HOMEZ, TBCEL, FCER2, PDZRN4, HSF2, C1orf146, MUC16, DYDC2, C6orf163, SEC11A, UGT2B17, BTC, ZFAND2A, SAA4, REP15, ARB2A, PPM1L, PIK3R1, NLRP14, TMEM186, DYNC1LI1, STATH, ZFP64,
PVALB, DEFB118, MFAP4, HLTF, IL37, GPR22, CSTPP1, GPT2, USP12, COXFA4L3, TLR10, SPG11, HMGCS2, ALDH1A2, CYLC2, FAM120AOS, CTIF, PCP4L1, EFCAB11, PSME3IP1, PICK1, CHST9, ARL4A, PRDM9, DEPDC7,
NGFR, CCDC110, KERA, ZNF644, FOLH1, FLACC1, TTPA, GPALPP1, ACSS3, PAIP1, STX17, MAPK8, C11orf16, ALG5, BGLAP, EVX2, GPATCH11, SULT1C2, AP3S1, ZSCAN29, GPRASP1, ABRACL, CYP4A11, DAZL, USF3,
TAF4B, FUNDC1, KRTAP25-1, RBFOX3, EXTL2, UBE2U, MMP10, CD163, TSLP, COBLL1, RAD51AP2, GSTA5, RNF141, ADAMTS18, CYSLTR2, CRIPT, NUDT9, C8A, CSGALNACT2, SPZ1, VTCN1, SLC38A6, SCG2, HCAR1, VGLL2,
VN1R1, USP46, GARIN6, ZNF230, ATP1B4, TPRA1, BDKRB1, FMR1, DAB2, TMEM165, KLF10, RASSF3, ANGPTL5, PDCL2, CCNB2, MSANTD4, CSTF2T, CAGE1, ZNF343, TSHB, MAST2, SIK2, CASP3, RBM18, GSDMC,
PHACTR2, PARP8, OGN, MITD1, TTC23L, ANTXR2, FRMPD2, DYM, SLC35F5, GABRA6, CNRIP1, ANKRA2, FER, DNAAF6, SLC49A4, FEZ1, ZFYVE27, NEDD4, SAMD9L, CRP, HSPB3, HOOK1, CHEK2, DSG3, GJD2,
PLA2G4C, KRTAP20-1, NTRK2, CCDC30, TMEM144, MCTS1, CCL24, SGPP2, PIGF, CD1A, FBXO32, CARTPT, ARL6, TLR7, WWOX, ZMYM1, IL18RAP, AKTIP, MRGPRX4, MAGEB18, GALNT5, ZNF831, ZNF430, ZPBP2, ARR3,
IFT88, NRCAM, NUGGC, CDC37L1, DLEU7, ANO10, ACKR2, TMEM138, UGT2B15, GBP5, GBP7, USH2A, CLCA1, ZNF501, FCGRT, SCIN, DEPDC1B, VPS50, BAZ1A, ZBED8L, ARL1, GHR, NPS, MACROH2A1, C8orf76,
KIF15, ANO3, HYKK, ARMH1, PNLIPRP1, BOLA3, YIPF4, CA1, GLIPR1, SLAMF1, SIAH1, COX19, APPL1, TGFB2, GATAD1, ARL14EP, ANGPT1, SPATA31G1, ZNF311, KRT13, TMEM215, MOGAT3, BBS2, TSGA10, CSNK2A2,
FGL2, CCDC90B, TDO2, ARMS2, TJP2, TMC5, MSH2, ZNF165, DGUOK, CCDC70, RAB41, TTLL7, MYG1, SEMG1, KANK2, PRR16, PRKCB, ZNF727, JCHAIN, EIF4E1B, SLC9C2, GLB1L, KIF3B, MAPT, PRKACB,
CLCA4, ELL2, ZNF22, LPA, THAP2, ZNF714, RASGRP4, LEPROT, PCDHA7, C9orf72, DMTN, GRB10, TMEM252, PAM, SPATA17, ANKRD50, STAT5B, HSPA12A, HFM1, STC1, VSTM4, PTPN4, ZNF160, NAP1L2, TIGD4,
PTCD2, PIGL, METTL15, TSPAN12, MAK, TRMT11, SLC28A3, ZNF229, FLVCR2, NECAB2, IL1RAPL2, PCMTD1, LDAF1, FAIM, PRG3, PLA2G5, SLFN14, ACAD11, PACRG, CDK14, SACS, ASB7, PMCH, EFS, CD22,
LMAN2L, PFDN4, ZNF214, ASNS, ZNF180, TMEM14B, TRIQK, PTGES3, CAMSAP2, XPO6, IPCEF1, CCDC24, FAM13B, CAMK1D, TEKT3, KRTAP4-9, MGST3, IL21R, LYG1, CUTA, SNX32, POC1A, ZNF665, C1orf162, IL27,
RWDD2B, SOCS1, ZNF493, FYB1, CCNB3, CPXCR1, ENOX1, LPAR3, PPP2R2A, OCIAD1, TBC1D19, ADAM28, BARHL2, AKR1C3, TDRD12, SIRT4, SYT17, USP51, RETN, CFH, B4GALT6, NT5C3A, TEX47, SMURF1, GPR37,
KPTN, BIVM, ABCD2, ZC3H11D, AKAP6, KCNAB3, ZNF219, KCNAB1, PCDH15, ANKRD31, ZNF608, TAF9B, CIMIP1, UQCR11, CMA1, STYX, GRAMD1C, YTHDC2, PRKG1, SEL1L2, HTR1E, CD1E, PIGB, PPP6R3, RNF181,
AP4B1, CCDC7, PTMS, CFAP69, RNF10, ARPP19, SCGB2A1, LRRC4C, NGF, TTC23, FAM171B, ZNF514, PDE11A, HLA-DRB5, SLFN12, CTDSPL, ZNF490, FAAP24, PTCH1, CKAP2, DIP2C, MCM9, HDX, SLC6A4, DEFB124,
SAT2, DDX19B, CD55, KLRB1, AP1S3, CTSO, NUTM2G, PGM2L1, ARID5B, MAPRE1, RFTN1, APOOL, PAGE4, KLHL5, OXR1, GNAL, GOSR1, SLC6A17, MLF1, PMS2, LRRC40, IFT56, DDX4, PHYHIPL, CCNB1IP1,
CDH13, ZNF75A, MLANA, ZNF90, KLHL4, KCTD16, ZNF83, ERCC4, POGLUT3, MORN5, CCDC179, IRS4, R3HDM4, CTXN2, BPGM, ZBED11, BCL10, GSTM3, HS6ST3, AWAT1, C2orf76, MAGI1, GPR149, C7, VRK2,
CHP2, CBX4, ADGRG2, TNFRSF17, TNIP3, RARRES1, TNFSF8, GLRX2, CROT, GLOD5, TM2D1, DIPK2A, UGT1A10, CACNB1, KCNH1, ZNF433, NFATC4, MAPK10, ARFGAP3, MGMT, RSRC2, PRRG4, ARHGAP6, DCAF6, PCDHGC4,
IL6ST, NTAQ1, RGS22, PALB2, HEXB, SYT9, REG3A, KHDRBS3, B3GALT5, LRRIQ3, RLIM, ZBTB40, TTC8, AMY2A, EPB41L2, GBP1, LEAP2, RASSF4, KLF1, KIF27, JUNB, MRAS, IFI44, CYP2A6, ZKSCAN2,
CCDC39, DSEL, ATXN7L2, POLR3GL, CASP4, SH3GL2, IL36G, SPATA31E1, FABP7, DNAI3, KPNA1, RRP8, HAS2, GBP4, KRT83, FKBP3, PDC, DNM3, MYEF2, AADAC, FAR2, ARRB2, C20orf141, NMRK1, ACP4,
CDC25A, SIRPB1, IRF9, ITGA1, TMBIM6, DERA, CCL17, ZNF713, QPCTL, MAPK11, ZNF282, HESX1, BANF2, EPB41L4A, MYH3, KGD4, RAB6B, MIPOL1, TNMD, C17orf78, SLC25A25, PHF1, CCDC69, SULT2A1, LIPK,
CC2D2A, HS3ST2, SPRED2, ZNF726, DDX17, KCNA2, ZNF571, ODF2L, IL17RD, PPBP, TMEM171, ZNF559, CD48, TXNDC9, RGL4, KCNA10, LARGE1, HTR2B, DCLK3, FANK1, UBP1, PRTFDC1, JARID2, SLC22A15, HIKESHI,
GLYATL2, IL15, SPIC, BLZF1, FAM135A, SNTA1, MAMDC2, TATDN2, SSR2, POPDC1, ZNF112, ABCA4, KMO, TMEM81, PSME4

Set: OSC19
Oral Cavity Squamous Cell Carcinoma cell line (Cancer Dependency Map)
Link: https://depmap.org/portal/cell_line/ACH-001625
